Organism: Homo sapiens
Source: Gene Ontology annotations
Aspect: biological process
Evidence codes: IDA direct assay; IEA electronic annotation

Genes annotated directly (2):
- CXCL12 (C-X-C motif chemokine ligand 12): involved in, IEA
- KCNK4 (potassium two pore domain channel subfamily K member 4): involved in, IDA PMID:38605031

GO term: response to ultrasound
Any process that results in a change in state or activity of a cell or an organism (in terms of movement, secretion, enzyme production, gene expression, etc.) as a result of an ultrasonic stimulus.
Identifier: GO:1990478
Parent terms: is a response to mechanical stimulus
